Organism: Rattus norvegicus
Source: miEAA, GO Annotations indirect mature

microRNAs (4):
- rno-miR-652-3p
- rno-miR-200a-3p
- rno-miR-31a-5p
- rno-miR-1-3p

microRNA set: cardiac right ventricle morphogenesis (GO:0003215)
